Disease: Pseudohypoaldosteronism Type IB2, Autosomal Recessive
Species: Homo sapiens
Database: Rat Genome Database disease ontology annotations
Description: A pseudohypoaldosteronism characterized by renal salt wasting and high concentrations of sodium in sweat, stool, and saliva. Caused by homozygous mutation in the beta subunit of the epithelial sodium channel (ENaC), SCNN1B, on chromosome 16p12.
Identifier: DOID:9000057
Synonyms: PHA1B2
Parent terms: is a autosomal recessive pseudohypoaldosteronism type 1
Evidence codes: IAGP association of genotype and phenotype

Genes annotated directly (1):
- SCNN1B (sodium channel epithelial 1 subunit beta): IAGP from ClinVar; IAGP from OMIM; IAGP from ClinVar PMID:12714866; 1 more
